heart primordium
Homo sapiens, Harmonizome dataset TISSUES Text-mining Tissue Protein Expression Evidence Scores

Set type: tissue
Association: protein-tissue associations from automated text-mining of biomedical literature
Measurement: association by text-mining

Genes (29):
- NKX2-5 (NK2 homeobox 5)
- WNT2B (Wnt family member 2B)
- GATA4 (GATA binding protein 4)
- FOXRED1 (FAD dependent oxidoreductase domain containing 1)
- HOXD3 (homeobox D3)
- HOXD4 (homeobox D4)
- ITGA7 (integrin subunit alpha 7)
- HOXB5 (homeobox B5)
- LEFTY2 (left-right determination factor 2)
- HOXA4 (homeobox A4)
- HAND2 (heart and neural crest derivatives expressed 2)
- TBX5 (T-box transcription factor 5)
- MNX1 (motor neuron and pancreas homeobox 1)
- EN1 (engrailed homeobox 1)
- CASQ1 (calsequestrin 1)
- CASQ2 (calsequestrin 2)
- GATA6 (GATA binding protein 6)
- BMI1 (BMI1 proto-oncogene, polycomb ring finger)
- SRF (serum response factor)
- FGF8 (fibroblast growth factor 8)
- MCAM (melanoma cell adhesion molecule)
- GSK3B (glycogen synthase kinase 3 beta)
- DNM2 (dynamin 2)
- MYOG (myogenin)
- TNNI3 (troponin I3, cardiac type)
- CDH2 (cadherin 2)
- BMP4 (bone morphogenetic protein 4)
- FLT1 (fms related receptor tyrosine kinase 1)
- BMP2 (bone morphogenetic protein 2)
